KMT2B (lysine methyltransferase 2B) (part 1 of 8)
Homo sapiens, GTRD 20.06

Method: at least one ChIP-seq meta-cluster of the factor in the promoter, -1000 to +100 bp from the transcription start site

Bound genes (22518):
ELAPOR2, ATF3, RNVU1-27, TAPBPL, SORBS2, TRAPPC9, RAB11B, AC127459.1, AKAP11, AMFR, TWNK, ENSG00000256500, CCNJL, RNU6-1160P, AHDC1, ARL6, RNU6-919P, ZBTB24, METTL9, ENSG00000230330, PHLPP1, ENSG00000253340, RNU6-475P, MIR4757, RTCA,
IL7R, HAPSTR2, BBS7, EBLN1, AC097641.2, SMCO2, ENSG00000149557, ARL2BP, CHCHD7, TMEM200B, MIR3202-2, CDS2, AC091705.1, SERPINB8, ENSG00000275945, DMAC2, DAXX, PHPT1, TOP3A, EPM2AIP1, AC090692.1, ENSG00000244286, AUNIP, ABCA15P, UFL1,
RALA, LEF1-AS1, TFE3, P4HA2, ENSG00000259257, ENSG00000254275, UBE2A, PTBP1, MIR3925, NANOS1, ENSG00000271793, TBC1D10C, GBX2-AS1, AIDA, ENSG00000181222, C17orf113, FHIP1A, CILK1, ENSG00000267174, HS3ST2, AL049874.3, EHD2, MCTP2, ZFAS1, NTSR1,
DOLK, CRYGEP, ENSG00000236550, ANKMY1, AC007249.1, LPIN3, LRRC31, RASSF6, RNF2, TBCB, CHRNA2, SF3B5, TOE1, MIGA2, DNAI7, GIPC3, GZMM, PGBD1, MIR3688-1, LINC02683, TFCP2, STK38, AL445645.1, DEFA9P, SYNPO2L,
ERC1, EMC2, RPS27A, AC005229.4, FAM184A, LRRC71, XK, ENSG00000146147, HTATSF1, RELT, LHX2, POLB, ENSG00000260057, MIR3613, NCR3LG1, XBP1, CCDC85A, ZNF175, DNM1P46, PPP1R3G, BTG1, IFITM2, KCNMA1-AS1, ENSG00000268784, IER5,
LINC01823, AC011773.1, ZNF394, BRINP2, MEIKIN, AC017083.1, LMBRD2, PLPBP, CC2D1A, TRGJP2, Z99572.1, FAM86EP, PLK2, ENSG00000259054, ALDH6A1, CPNE1, AP000944.1, CNOT9, BTNL12P, IGBP1, PPM1D, PTK2B, ENSG00000254150, TSPAN31, LOC124900316,
GOT2, FAM193B, SCUBE1-AS1, C1orf226, WDR20, NTN4, ENSG00000260608, PGAP1, ENSG00000277599, AC008147.1, LILRB1, TENT5C, NEIL2, ENSG00000260282, SLC7A6, ENSG00000176912, EHBP1L1, CYP27C1, ENSG00000231398, ENSG00000225969, LPO, PARD6A, APC, STPG3-AS1, TES,
ENSG00000205488, DLX1, CRLF1, NFKBIA, P2RY11, GHR, ATG16L2, BBS2, RNU4-2, KAZN, ENSG00000277496, NUDT17, AURKB, AL139120.1, AC007952.6, KLHL6-AS1, EIF2S3, LSP1P4, TMF1, CCL4, FDX1, SLC4A2, ENSG00000280247, ENSG00000231265, EYA2,
UBL3, COQ4, AASS, SLC7A11, BSDC1, SARAF, ENSG00000258569, ADPGK, AC079793.1, LOC400622, ITGA9, ENSG00000240535, PFN1, PTPN9, LINC02709, RUNDC3A, LINC01278, AL162595.2, LOC124903667, ZNF784, CPSF4, ENSG00000262728, BLOC1S5-TXNDC5, ENSG00000271855, LINC02251,
ZNF746, MIR181B2, SPC24, GABRB1, CGB7, ADM, TMEM71, FGFBP3-AS1, TOP2A, SNAI3-AS1, RN7SKP14, LUM, KRTAP10-6, IKBIP, KSR2, LGALS3, SIAH1, MIR5091, PTGR2, ZNF280C, LINC03052, TMEM273, ENSG00000230530, ENSG00000233858, VOPP1,
BPNT2, SYTL1, MYLK, BTN2A2, AC010273.2, VPS45, MIR145, GET3, ENSG00000264659, ENSG00000239559, GALNT12, GNA12, TLE3, KBTBD6, C1orf35, AP001178.3, MON1A, RIOK3, CENPU, ENSG00000267990, AC008750.5, NCAM1, AL591167.1, ENSG00000276520, ENSG00000269019,
LCMT1-AS1, TCF7, SNORD104, SYCP2, MIEN1, ENSG00000260803, ARB2A, PPP1R12A-AS1, OLA1P2, COPS8, CTBP2, RERG, AC023302.1, LOC124902280, CDKN2B, SCARB2, AC090181.2, ENSG00000239523, PLCXD1, LOC124900531, AC091564.6, CAVIN3, ACVR2B, EFCAB10, NRN1,
GPBP1L1, SLC4A1AP, ENSG00000231770, SCAMP5, ZNF507, AC007029.1, MBTPS2, ENSG00000213172, ENSG00000257230, PRDX4, INTS8, TXNL1, ENSG00000281760, MRAP, KMT5B, IGLV2-8, MYO15B, CORO6, ENSG00000258568, ANAPC7, RPS11P4, POLR1F, CTNNBL1, ICE1, GLRX,
ENSG00000258648, LINC01833, EDIL3, RBM42, KIF21A, ENSG00000271727, ODAPH, RAC2, FBXL19-AS1, MPV17L2, CCDC12, TRIM71, NENF, ENSG00000279396, AC009403.2, TRAK1, STAT4, SPRY1, RAP2B, AL132711.1, SDC1, GSTO2, PROSER1, NOL6, AL162725.2,
FGFR4, RPS3A, EXOC3, B3GALT4, HPGD, TCP11L1, AC016831.1, POMT2, SNORD42B, RPL10AP4, ATG101, IL27RA, ENKD1, FDX2, SEPTIN8, CD244, ENSG00000255823, ACVR1, ENSG00000206417, MIR6853, TTC19, AC022098.4, TMEM128, GOLGA4, NUP210L,
CYP3A7, AC009133.2, OR2W1-AS1, RBM8A, CYB5D2, ENSG00000257800, ZDHHC24, JUND, MIR4661, FAM13C, ADAMTS9-AS1, FNDC3A, UNC119, OSBPL11, AC026523.1, AC013762.1, AC099541.1, AC019211.1, SHROOM1, CFAP161, LRPAP1, RNU6-1187P, TEDC2-AS1, TMEM201, LMAN2L,
ENSG00000105793, MMP11, BTN3A2, ENSG00000268080, KCNIP2, CD52, NUTM1, CRB1, DLST, ZKSCAN1, LINC02777, ENSG00000258503, ZNF592, BANK1, FARS2, CCDC110, TMEM41B, CLK2, ENSG00000280303, CCDC125, MCAT, UNC5B, RGS17, ENSG00000268889, LINC01923,
GIT1, ENSG00000230155, RRM1, RDX, ZNF614, LOC100288763, HOXC4, HENMT1, COX5BP2, AL355306.2, PMS2P4, MIR3617, ZNF852, ENSG00000213711, POU5F1, U2AF1L4, ENSG00000265798, ERI2, SRSF12, NCOA5, MCM8-AS1, AL009181.1, DRC12, LINC02724, LENG8-AS1,
AC099681.2, LUZP1, SPACA6, CNTNAP5-DT, ROBO3, DAPK1, LOC105370061, ISG20L2, HTR1A, DRC8, ENSG00000257878, STXBP5L, DNAJC17, PCDHB13, CRISPLD1, ITK, LMTK1, CEP83-DT, GINS4, LYRM4, ENSG00000230433, BBS4, INPPL1, LHX6, GLIS1,
ST7-AS1, MLXIPL, CENPK, ENSG00000277602, GTF2A2, RFX7, COX8CP1, TMEM185B, ENSG00000256292, HPSE, TRIM39, RAB11B-AS1, TRBV27, HIVEP1, AC114271.1, AC068051.1, CCDC97, RN7SKP225, ZNF331, ENSG00000253262, HSF2, AC027020.2, ENSG00000237373, CASP4, EPS8L1,
GIMAP6, CACNG6, SMIM26, FKBP7, MRFAP1L2, ENSG00000226604, DUTP3, AC084082.1, AFF4-DT, MIR4734, ENSG00000248121, CBFA2T2, AL390866.1, MEIS3P2, AL022315.1, AMIGO2, ENSG00000224647, MIR3197, SPEN, UBL7-DT, NRG4, FUNDC2, SLC43A3, PRPF19, P2RX7,
AFG2A, GFOD3P, SGSM3, ZCCHC18, SH2D4A, ZNF425, HOXA6, ENSG00000234460, NAXE, RAD21L1, MIR4422HG, PANDAR, PMS1, CEBPB-AS1, AC010547.2, CIDECP1, ENSG00000268643, LYN, TM9SF4, AC133961.1, RN7SL2, MSL2, SLC23A2, PIGH, TMSB10,
ABHD4, RNU2-71P, RRS1-DT, GSTM1, NHSL1, ZFP36L2, LRRC74B, ZBTB7C, ZNF654, TMEM254, ANKS1B, ENSG00000237077, LINC03143, AC010997.2, FANCL, KIF4A, MCM7, DUSP7, CKLF-CMTM1, ZMAT5, GBA1LP, SLC9A1, RCCD1, ENSG00000245694, LINC02980,
KIF25, DCUN1D1, PLCH2, ZDHHC6, CORO2A, AL133396.2, SORBS3, NDUFA12, LOC107986951, LENG1, TACR1, RN7SL869P, C12orf75-AS1, TPX2, MPL, LOC112268431, CDNF, ENSG00000172974, ENSG00000255073, MRPS25, SNX17, SLC4A11, LINC02139, LEF1, NEK8,
RAD23B, LAMP2, CHSY1, NUDT9, ERVW-1, LRRC37A5P, CFAP157, LINC01513, KYAT1, HGFAC, RN7SL648P, PDXP, AC007834.1, CLMB, MINDY2, ABCC4, NEB, SLC25A17, ENSG00000275359, AC062015.1, ENSG00000229273, ARF3, MEGF10, AC136475.7, SLC4A3,
ATF7IP, RALGDS, DUSP3, MYO10, SRF, TMEM167B, CCDC142, N4BP2, RNU6-599P, MICAL2, ATP6V0A2, KIAA1143, SNAPIN, ZNF671, ELN-AS1, BAG3, CDH11, SERPINE1, MAP3K2, POU2F2, RN7SKP241, GCSH, STAG1-DT, NEU3, LINC02984,
DNAJC12, ZNF599, DYNLT2, CDON, MAP3K4, PPID, LOC105376892, PCAT19, CD70, TRIP4, APBA3, ZNF33B, AC112220.2, AC005355.1, MGC16275, CDCA3, DDX11-AS1, PVALB, CATIP-AS1, ENSG00000228015, AL121992.2, RNU6-42P, AC074327.1, TRDV2, ZNF563,
POLR2D, NIPAL1, HACD3, MUC15, AC093277.1, AP001099.1, NUP93, DDX41, SNHG29, DCAF15, ENSG00000259579, CLPB, ZEB1, ENSG00000283233, PTPRG, AC069209.1, UMPS, LSR, TTYH1, FYB1, PPP2R5A, IGF2BP2, MICAL1, TWIST1, AC069185.1,
PIK3R5-DT, TACO1, TMEM63C, CFAP299, MCM3AP-AS1, ANO10, RPP38, HCFC1R1, ENSG00000258529, DENND2B, ENSG00000248459, CPVL, PCDHGC3, HIPK2, RNU6-322P, ADCY6-DT, HTR7, AHSA2P, DNAJC25-GNG10, WDR47, ENSG00000259747, HM13-IT1, SNURF, HAUS8, PRDX6,
MSANTD1, BORCS8, MYSM1, AC087623.2, GATD1, RND1, DLEC1, NAV1, PDE3B, LINC03066, GOLGA5, MMADHC, MIR4710, ENSG00000234352, ENSG00000216364, KRTAP5-5, UBXN2A, PHYKPL, ENSG00000260156, CTBP1, VPS52, SNORA9B, IL32, MPND, ENSG00000227436,
MIR199A2, RNA5SP40, CDRT15P3, LINC01229, GLUD1P2, ENSG00000266997, ENSG00000279609, ENSG00000273062, DYNC2I2, CDC23, AZI2, LZTS2, CRYBG1, LRG1, ENSG00000249494, WBP4, ENSG00000251301, ZNF7, MEX3D, PCBP1, ODF2, HOXC11, ENSG00000249345, LOC101928924, OSMR,
KCTD5, ALDH4A1, GDI1, ZNF475, ENSG00000228201, SNHG25, MYCN, SELENOT, C16orf86, ENSG00000260352, AC007570.1, ENSG00000279742, AC051619.8, FZD5, SLC66A1, COL24A1, CIB2, ANKRD40, ENSG00000230641, RNPC3, DYRK1B, IKZF1, CHD5, MKNK2, OLAH,
ZNF738, CMC4, MYL2, IQCK-AS1, HNRNPL, ENSG00000228791, ACOX1, ATP5IF1, PPP2R3C, MAP3K11, TPMT, CLIC3, ENSG00000261147, FHIP2B, SLC25A20, FADS1, FSTL3, VPS9D1, MANSC1, DUSP11, CLEC17A, HEATR1, TEX9, ENSG00000249359, ATXN7L3,
OAF, IAH1, AC005972.1, C11orf65, LOC101926956, ADGRL1, EPHA1-AS1, CIAO3, PKN2, SHARPIN, ENSG00000235189, VANGL2, AC104506.1, LOC105371240, LGALS2, CCDC144A, TRBV13, DCAF10, AC246680.1, TRIB1, SKA3, VSIG10L, HERPUD2-AS1, RPUSD3, ENSG00000229782,
TSC22D4, SYPL1, TPH1, PPP1R26-AS1, H2AC16, IGF2BP2-AS1, ADGRD1, WDR49, FRMD8, SHOC1, LUC7L2, LINC01124, RN7SL30P, LINC02757, ENSG00000283265, CXXC5-AS1, TMEM80, AL354919.2, ZNF107, RIC1, AC069213.1, AP005264.4, AC122688.2, EIPR1, PLPP6,
SMAD3-AS1, TMEM42, AL450263.1, MIR3147HG, TRAM1, PYROXD2, ENSG00000272679, AL117378.2, MSC-AS1, ZNF772, VIPR2, ANAPC5, ENSG00000267144, ZC3H12C, RNVU1-28, SNX29, ENSG00000244167, LRRC74A, STIP1, C2orf15, PTENP1-AS, SNX24, ENSG00000234967, TAF3, IGHJ6,
KDM5D, SNORD118, AL359397.1, ENSG00000232117, AC128687.2, CST9, COX6B2, AL645608.1, XTBD1, AL356652.1, INVS, NUP133, RCAN2, ENSG00000270780, DYRK2, ENSG00000276528, FNDC5, CRLF2, LINC01806, SLMAP, RNU6-92P, SCN1A, NAA60, FNDC7, RNF34,
ENSG00000260729, LINC00974, PEX1, DBP, ENSG00000267084, SAP30, ENSG00000280265, ENSG00000235636, AL365356.4, RNF103-CHMP3, AIG1, SMIM13, NENFP3, SNAPC3, PGM5, BHLHA15, CCDC88A, BTG3, UEVLD, ANKRD46, SNORA70F, VPS13A-AS1, COL11A1, BCL2L12, ANKRD16,
ENSG00000249881, AP2A2, ENSG00000261439, ROGDI, ENSG00000249967, MIR615, SNUPN, RNU6-798P, FBXO21, ZNF23, CEP112, GUCY2D, PQBP1, ENSG00000283310, RPL13, GAK, FOXRED1, GABARAPL2, AL353811.1, RCOR1, CCDC13, MIR4514, GRIP1, RFX3, DIPK1B,
PIF1, LMO2, CD101, ENSG00000228616, SUDS3, ZNF667, ENSG00000120709, MYCBPAP, ENSG00000232909, LAPTM4A, FIP1L1, SCYL2P1, ERLIN2, ZNF143, CNN1, PPP1R13L, ZNF75D, AC003102.1, PIGB, TYK2, LINC01169, THAP9-AS1, URI1, PDZD4, ENSG00000261071,
MIXL1, MIR4512, PHF7, ADCYAP1R1, STRN3, ZDBF2, GPR35, COMMD4, LY6K, POGLUT2, ANKRD44, ABI3, JUNB, SAMD15, SRP68, ENSG00000257941, ELFN1-AS1, BCL6, LOC105378933, ZNF850-DT, MT-TY, CDC20, ENSG00000252192, DAPL1, DNA2,
ICMT-DT, LINC01600, AF213884.3, ENSG00000260927, MIR5695, CHCT1, AL160408.4, CCDC40, DDIT3, ENSG00000255145, SREK1, ISY1-RAB43, SLF2, HMX1, TNFRSF21, SLC4A8, DUSP13B, ATOSB, PPIL2, HNF4G, FBXO2, SGF29, FAU, ENPP5, MED18,
SLU7, VPS33B-DT, UBE2Q2P13, ENSG00000249096, UQCC4, TXNDC16, POMGNT1, LINC03033, GDF15, PCED1B, ZMYM3, ENSG00000236261, PML, ENSG00000228043, AC018607.1, SFXN2, TBL1X, NMRAL2P, TMEM69, KANSL3, CCL23, CAPG, BRCA2, MIR4638, ENSG00000233825,
AC026954.3, GPRC5D-AS1, BUB3, AC010201.1, NR4A1, ENSG00000271335, AL162591.2, AL662884.1, RBM28, BAZ1A-AS1, ZNF793, MYOM1, OXSM, HDAC4-AS1, ANKRD62, RBM15-AS1, ENSG00000271526, AL136309.4, BCL10, IMMT, DET1, FBXL2, OAZ1, SYCP2L, NOCT,
LRRC51, UHRF1, ATP10B, OTUD6B, PDCD7, PTPRG-AS1, PTGR3, MPG, NLRC5, SLC25A51, G6PC3, LYPLAL1, GLO1, PCDHGB2, ENSG00000237797, ENSG00000228816, FEM1A, GNG12-AS1, PRPS1, AL359711.2, ZFP69B, IL6ST-DT, RCAN1, ROSSALIND, OSGEPL1,
ENSG00000230555, AC008507.2, GPR162, EN2-DT, MIB1, DECR2, ENSG00000241456, SNORA66, CAPN2, AC020910.5, RPL7AP74, MCOLN2, PSMD13, NCKAP5, EDN1, PPP1R35-AS1, LINC01990, B4GALNT3, WTAP, NELFB, RABGAP1L-DT, ENSG00000223768, GRID2IP, ADAR, SORD,
ENSG00000254762, UNC45A, KANSL1, ZNF414, SPN, PRIM1, S1PR4, JAK1, KRABD3, FBXO34, AC108142.1, S100PBP, AL121796.1, TLR5, KLHL11, TMEM161B-DT, AC084024.1, DENND1A, NUDT8, STAM2, LTN1, SPAST, ICAM1, DDA1, ENSG00000262633,
RAE1, SCO2, SAT1, ADGRA1, SLC75A1, LINC00629, ENSG00000219294, LINC02552, THAP12, TACR1-AS1, ENSG00000226200, CDKAL1, WDR83, DKC1, AC087741.2, MYEOV, WIPI2, KLLN, ENSG00000259088, BNIP3L, AC131235.3, AC044849.1, YTHDC1, AL691403.2, SOSTDC1,
SOX12, ZSWIM2, NOP58, STAP2, ZNF302, COL27A1, DYRK1A, CPM, DFFB, SEMA4D, IFI16, AP006621.4, TMLHE, AC079801.1, MOSPD3, ENSG00000255513, PXMP2, SLF1, CTDP1-DT, ITGB3, ZNF225-AS1, ADAMTS18, WDR17, MT-TF, MIR219A2HG,
CD69, RNA5SP298, NXPE2, MIIP, MAML2, ENSG00000215447, PDE4DIPP6, SEPTIN7P13, GPRC5C, PBDC1, SLC25A6, ENSG00000264187, LINC02848, SQLE, BNC1, RPRD1A, SLCO4A1-AS1, ADGRB1, LOC124907978, TMEM185A, PSMF1, RASIP1, MYH9, QPCTL, ENSG00000272172,
RXFP1, ZNF195, IGSF10, ENSG00000279155, GYG2, AL157888.1, TMEM217, ENSG00000260782, ENSG00000233677, MTHFD2L, GOT1-DT, AC108693.2, MIR1343, ARFGAP2, RIOX1, WNK2, RNA5SP118, RIIAD1, KLHL25, PHKA2, BCS1L, TRAIP, CNTNAP5, DELE1, METTL8,
ZMAT3, GLB1, LINC03053, RAET1L, WIPI1, LASP1, PRKD3, TBC1D9B, TYMS, MIR1538, MTDH, LOC100420983, WDR5B-DT, PCDHB2, LHFPL3-AS1, EFNB1, UBE2J2, AC093157.2, ADI1P3, OTUD7B, ABHD16A, NMT1, PDE2A, RPL5, DCTD,
ORMDL1, AHI1, E4F1, HEATR5B, ZNF214, CASC9, GRN, GOLGA8M, MELK, RAB20, ACTBL2, DNAJB6, CFAP54, PKN1, ENSG00000259699, MATN3, EFCAB13, ENSG00000280649, BCRP4, LIX1L, SSR2, C1orf216, PGM5P2, TCF12, RPL17P18,
AC121761.2, LINC01664, DAP3, PSMC2, PSMC2P2, NAIF1, FAM229B, ENSG00000258998, SLC4A7, TUBG2, HIST2H2AA3, HSPA14, ZNF516-DT, AKAP7, ZDHHC18, ZNF8-DT, LRP1-AS, LINC02068, LIMK1, AC092675.2, MYBPC1, KLHL27, RNU6-925P, ZNF566, ENSG00000283143,
C11orf58, ENSG00000256943, ENSG00000279138, HOXA3, NUP205, DENND1B, TFB2MP1, CARMIL1, SMYD4, RNU6-1110P, ABHD14A, PBK, STYXL2, ATP2B1-AS1, HRC, HYKK, ART3, GLIPR1, PLEKHB1, AC104695.4, IKBKB, UTS2B, ANKRD27, GPRC5A, SCYL2,
EFTUD2, TOR2A, MIR5189, CALHM6, MIR3651, HLA-DPB2, TCP1, NAALAD2, AFG1L, SMAD2, ZFAT, MRPS34, PTPN1, CRYBG3, MTFP1, DNAJC27, ENSG00000279482, TRMT11, ENSG00000224238, KLC1, IFT74, AC084125.3, DDX23, THOC7-AS1, LOC124904546,
ZFP82, ZNF285, MIR548AW, ULBP3, AL133346.1, EMSY-DT, GSAP, SNORA46, SNHG8, SLC49A4, SRCIN1, DRC4, LDLRAD4, MEI1, ALG2, PRR11, IPPK, PENK-AS1, LHB, SIRT1, LINC03140, MIR4736, CAPN1, LOC105371773, MIR4767,
ENSG00000273734, CCDC116, KRT80, INKA2, PCIF1, UCK1, PRPF8, CNTN5, GLCE, HERPUD2, ZNF664, RHOD, ENSG00000225216, RGL1, NREP-AS1, ENSG00000261045, ENTPD1-AS1, MOCS2, ENSG00000280040, LINC01888, KMT5A, ENSG00000275234, ENSG00000258202, TNFSF8, CX3CR1,
OGFR-AS1, LBX2, LINC01485, SMNDC1, ATG14, GNB2, P4HB, SAMTOR, HRAT17, VAX2, MORN5, EXOC7, CDK2AP2, ENSG00000251445, MGAT2, FAM199X, DPEP2, RPS19, TMEM92, AC015849.2, FBN1, UMODL1, HPRT1, LOC101929408, ENSG00000220412,
DZIP3, MIR6515, STARD4-AS1, AL352984.1, AC009118.2, SIPA1L1-AS1, ENSG00000273184, AC109462.1, GPN1, ENSG00000253691, FAM151B-DT, ATP2C1, CCNYL2, LOC101927468, BABAM2, TARBP2, PUM3, KIAA0319L, MOB3C, PPM1J, AL137784.2, RNU6-947P, DUSP14, IL13RA2, AL731577.2,
VILL, FAF1, MRPS33, ZNF781, SNORA38, NUP42, SCUBE2, MARCKS, SEC62, MRPL4, ADORA1, TCHP, ENSG00000243930, RNA5SP67, FBRS, IDS, ARMH4, STING1, SFSWAP, CARD14, GNA13, 7SK, LOC102724594, PNPT1, RASGRP4,
LOC124906346, ENSG00000280420, GTF2A1-AS1, FAM174C, ENSG00000259430, ENSG00000223508, ENSG00000103472, TNFSF14, CCDC8, UBE2F, CILP, PTPRD-AS1, ATAD2, ENSG00000279198, LINC02055, VPS54, LCORL, LRFN4, CSNK1G3, LYSMD4, SLC25A35, LOC101929718, HAUS3, TGM5, HMGN3-AS1,
PRSS22, SERPIND1, SLC33A2, ZNF841, ENO4, TMEM205, LOC101928008, BLK, ENSG00000269038, AL139161.1, DCAF1, FLJ38576, SIM2, TFPI, ENSG00000215154, DENND4A, PRR15, DDAH2, ENSG00000280893, CDC42SE2, FPGT, ENSG00000226355, GLUD1P3, TUBAP4, AC036176.3,
LINC01215, RABL6, MARVELD2, ENSG00000225302, RNU6-611P, HDDC3, TPPP3, RNA5SP257, PPP1R3C, RAB40C, ENSG00000205056, LINC01366, PTPN23, TTC23L, MIR4425, LOC122455340, SLC9D1, PLG, ENSG00000236527, LOC105373496, RAB9B, LAMTOR1, CCDC102B, QKI, ENSG00000249763,
COX8A, AC111170.1, MAFB, GRM4, SLC29A2, ADAM19, RNU6-745P, KCNA3, SDF2, CISTR, ENSG00000233713, PMPCB, UBE3A, NEIL3, RPS29P25, MTG2, ISM1, LOC101927358, SAP30-DT, IQSEC3, GDF10, SUPT5H, ZBTB43, AC008914.1, CENPF,
ENSG00000260990, LINC01635, TIPRL, CHST11, RN7SL187P, WNT5B, CENPI, MYO6, GLS2, KMO, ENSG00000278181, UMAD1, LCP2, FMN2, LOC124900188, AC096745.2, OXCT1, ANKRD42-DT, FRYL, CIART, ENSG00000275630, LINC00877, IGSF9B, LOC124900268, ADCYAP1,
AC140118.1, DLD, POLR3B, PALM, AC113143.1, GCSAML, RNA5SP88, FCAR, LOC124904039, TMEM143, KNL1, POLR2I, CLHC1, IGLV1-36, ENSG00000270249, ENSG00000206828, OLFML2B, NUDT7, MUS81, SMG1P3, CHN2, ENSG00000274086, BAG6, PHC2, S100A3,
RTF2, RNU6-793P, MED21, AC093668.2, KLHL9, TMEM78, C16orf46, ENSG00000271631, ENSG00000244265, ZNF630, ENSG00000264404, MME, ENSG00000259363, GMPR2, VASH1, OCRL, DHX35, CLEC2D, CDKN2A, SLC37A3, NOTCH2P1, FAM157A, PCNX3, TUSC1, INTS10,
MSH3, AC144450.1, ZNF57, MYG1, AKAIN1, AC008735.2, ANK3, ENSG00000237001, CRPPA-AS1, ZNF627, SPDL1, ENSG00000279363, NUP98, MIR6728, ENSG00000250222, LINC00664, ISCA1, ZIC1, DDX54, MT1F, INAFM1, LOC105375976, RPL11, STMP1, UPRT,
LOC124902108, GABRA6, NDUFA2, CLCN4, ENSG00000250362, LINC01139, SLCO6A1, ST6GALNAC4, AP002761.4, MIR27A, ANGPTL7, MRPL43, PFKP, PSMD6, SCN4A, OR4F6, CPEB3, PGF, WNT9A, ENSG00000197099, ENSG00000228620, PTP4A1, ENSG00000269303, ASB6, SUPT16H,
ZNF417, FGD3, SNHG32, ENSG00000230630, RN7SL160P, MICALL2, ENSG00000279409, PRM3, POLR1G, ENSG00000244490, GOT1, TMEM14A, AL356310.1, GRSF1, SAT1-DT, PICALM, GATA6, ARHGAP29-AS1, THEM4, LRTM1, KCNJ4, CCT8, LYSMD1, PWP1, PIAS4,
VPS39, SMCR2, MTMR3, ENSG00000279962, RNY3P4, LOC105372988, ZNF551, FBXL5, SIPA1, GRINA, LCE4A, MRPL53, HOMER3, FTL, AL691432.2, MAP2K1, ZNF165, TMEM67, CDC14A, GRIN2A, RNF19A, POLR3D, LHFPL1, WDFY1, ANKRD34A,
KIF9, C15orf62, CDC42, H4C4, TBXT, TMEM45B, R3HDM2, KATNBL1, TRPM1, TSPYL2, DPY19L3, PHF2, TET1, CCL28, HPF1, RNU6-951P, ENSG00000259753, GIRGL, CPPED1, RDXP1, KCNH7, ENSG00000269939, PTPRB, TIMM8A, ENO1,
AC006026.3, SHCBP1, IFT140, BCL2A1, SLC25A37, FGFBP3, IL6R, AL137802.2, USP43, WDR45, PTPRE, SYNJ2, MCRIP2, RRP1, RPS27L, RPTOR, C20orf96, PRPF4, ZNF12, PTPRR, OCEL1, SNRNP200, ZNF705A, SNORD114-29, H4C2,
ENSG00000215486, OGDH, PSRC1, AL139383.1, NEK2-DT, PPP3CC, RNF115, ENSG00000279641, ENSG00000213999, RSPO3, EXOSC4, SKA2, ENSG00000230729, RLF, LINC02054, ENSG00000258620, AC093248.1, ENSG00000133961, TRIOBP, POMGNT2, MRPL9, HSPB3, PIERCE2, AC112236.2, C6orf58,
AP003717.1, TBC1D17, NFE2, ANXA7, ADHFE1, AC087362.2, NOS3, AL137060.3, PER2, MKX, AC244453.2, AP001189.4, ENSG00000250771, ENSG00000279446, SPRY4, FAM120AOS, ENSG00000250264, FRG1CP, CCDC134, ENSG00000279300, TNXB, SMG1P1, CNGA1, MPST, FBXO28,
CYLD-AS1, ACSBG1, PRKACA, EIF4H, C10orf67-AS1, MEGF6, MAD2L1BP, AL391421.1, SPTSSA, ADCK5, RN7SK, ENSG00000269107, ENSG00000253186, ENSG00000266865, BX323046.1, ENSG00000250666, LRP11, AC008991.1, GUSBP5, SUMO1, ENSG00000159239, ARSI, FLT3, DTNA, LOC102724624,
TNIP2, ARHGAP11A, AC126763.1, LOX, ENSG00000261595, IGLV2-33, ZBED3-AS1, TRIM15, KBTBD3, ENSG00000278999, XRN1, HOGA1, OBSL1, NOMO2, METTL26, EFEMP1, ZNF146, ENSG00000272772, TMEM220-AS1, HASPIN, CHD1L, LDB1, ENSG00000244682, RAB3C, CD300LG,
IGLC7, NDFIP2-AS1, AC145423.3, AL121761.1, ENSG00000233117, SEMA7A, BCL9L, AC005288.1, HEMK2, ABCA11P, COQ3, CFAP77, RNF214, RPS6KB2, ENSG00000270149, ETHE1, LATS1, AL139420.2, ENSG00000255027, EOMES, LRRC8D, MNS1, VAT1L, NCBP2AS2, LINC03100,
PCED1B-AS1, ENSG00000199975, AC064801.1, POGZ, RPLP0, SNRPF, LOC105377329, NFASC, ADCY7, TMEM237, HEXIM2, AL080276.2, DHDDS, BCL7B, OSR2, AC009630.2, ZNF85, FAM90A1, TMEM62, ENSG00000263045, LINC03126, ENSG00000213590, AP3S1, ENSG00000271414, SCARNA13,
AP000879.1, HFM1, NPHS1, PYCR2, AL160313.1, SNORD45C, ENSG00000164393, LOC645482, C14orf119, PWWP3A, PHACTR4, CCT5, AP000757.2, RNU6-1013P, HLF, TKT, PADI1, UICLM, MCM5, MZT1, ENSG00000254635, CMC2, PSCA, MMP2, FLAD1,
PPP1R12A, PSMA2, DIABLO, TTL, CLDN1, CD86, RAB39B, ENSG00000251670, DUS3L, AC006449.2, ENSG00000270798, NUFIP2, LTK, TMC4, ANKRD33B, CHAC1, PAQR9-AS1, IARS2, PRKN, RUNX2, PHF5A, PTGDS, USP30, ENSG00000248740, SCG2,
RAD54B, VGLL4, EMC9, GPCPD1, PPP1R36, IFIT2, TTC39B, MTCH2P1, RAB35-AS1, ENSG00000269755, DDX19A, ZKSCAN4, MAPK1IP1L, GCFC2, NMNAT1, ENSG00000224344, MCAM, TLR6, ENSG00000212555, RPL8, NTS, SYT11, PFDN2, COA8, ZBTB35,
BAZ2B-AS1, BTG2, ENSG00000228703, HECTD3, AC000067.1, SNORA16A, WDR55, LINC01972, AL139246.4, TEX41, MIR4659A, ENSG00000255014, ENSG00000183514, TRPA1, ENSG00000279635, SRP72, COXFA4L2, ANAPC1, ENSG00000264845, HACE1, LARGE2, ENSG00000253882, TPRN, VASH2, CFAP96,
H2AC7, GOLGA7B-DT, ELAC2, SLC35F3, ZNF529, LRRC52-AS1, ENSG00000223478, IFT52, SARM1, CARD16, ENSG00000242365, KLHDC8A, ENSG00000251366, INHBE, ITPRID2, ENSG00000274322, AC126773.6, TMX2, ENSG00000228624, ARL4C, ZDHHC13, KIFC3, GNB1L, PAK1, MIR7157,
RFTN1, NUTF2, AC021188.1, FAM169A, IKBKG, C3AR1, MCTP1, SRPX2, POLD3, ENSG00000259280, OPA3, EXOG, KCNQ1OT1, ACTL6A, WDR89, AC007375.3, TBC1D25, AGGF1, NKAP, ENSG00000261427, ENSG00000255641, DGAT2, ENSG00000216519, C8orf33, RTN4RL2,
COA6-AS1, NLRP3, PDPN, DCTN5, RRAGC-DT, MIR7-2, MRPS18A, CD151, RPP30, ENSG00000229221, DYNC1LI2, RXYLT1, AL021578.1, ENSG00000259349, XIST, ENSG00000244255, TRAJ10, ENSG00000225741, C14orf132, AC124067.1, CCNT1, ENSG00000237775, AC020765.2, ENSG00000236269, TESPA1,
ENSG00000273025, TTC38, ZFYVE28, QRSL1, ZFP2, PTGES, YIF1A, ZNF594-DT, ITFG2-AS1, ENSG00000266673, ENSG00000240412, CLDN4, BOC, RFX2-AS1, TWIST2, WDR48, ENSG00000274922, LGALS9C, ENSG00000188365, INO80E, WNT4, AC074135.1, NEUROG3, ENSG00000196951, IGLV1-47,
USP36, CHST15, TIMM10B, PIGG, RP9, TOB1-AS1, DPP8, ENSG00000266101, MAP4K1, KIRREL1, RUNX1T1, BAG5, PIGU, RNU6-503P, KCTD21-AS1, ZNF740, SLC17A9, PDCD4, LIMD1, AP000941.1, DBR1, IL4I1, AL138899.1, GRB14, ALKBH3,
IL5, TRUB1, ENSG00000283253, TSPAN14, LINC01902, MBTPS1, TPM3, CYP2J2, ENSG00000263307, RPL23P8, GPER1, SNX3, ASGR2, IQANK1, DUSP9, MATCAP1, HCG20, ELOF1, AC110285.4, SLC35B3, ENSG00000254100, SBNO1, KLHDC9, AC009163.7, FAM3C,
TRIM68, SP140, ENSG00000280177, ENSG00000280367, LYPLAL1-DT, RIMS3, LCE3E, CNPY4, COA1, ENSG00000280416, FAM50B, TBX2, ENSG00000267653, ZBTB17, NPPA-AS1, ABHD17C, FECH, AL355076.2, PEX11B, HARS2, SLC17A2, CCDC171, KRT3, PDP1, ZBTB25,
ARHGEF18, AC098614.1, NFKBIB, NAA30, PGAP6, MT-CYB, C1GALT1, SCRT1, AC099343.2, NDUFC2-KCTD14, AL356019.1, ENSG00000273179, TNKS2-DT, TAF11, LINC02037, ENSG00000231397, VTA1, PRP4K, RNU6-559P, PSMB6, ENSG00000211683, MCMDC2, ARFGAP1, EIF2B3, CTDNEP1,
LINC00687, GPR87, SPIN3, ENSG00000236519, PPP1CB, NPNT, ENSG00000197912, CAPS, ENSG00000179082, CHMP1A, GSTM4, TRBV12-5, NUFIP1, ENSG00000235021, ACAA2, TMEM138, RAB17-DT, LINC02280, H1-5, EML6, NXPH3, SAMD3, POLG, AP000892.1, ENSG00000199640,
AL135905.1, GALNT9, TSKU-AS1, ANK2, MOB3B, HHEX, DGUOK, DPP7, SPAG6, PLEKHA8P1, NIBAN3, AMMECR1, IL31RA, USP7-AS1, IZUMO1, RHBDD2, CCR1, AC008406.2, ZNF462, VAV3, GPR137B, AC015712.4, LOC105375878, FZD6, HILPDA,
KLHL42, RIMKLB, CWC25, ENSG00000259354, EEF2K, USP49, ENSG00000259347, PMF1, TIGD1, BICD2, TIMM29, REXO2, WARS1, ENSG00000274075, MIEF2, ATP8B2, ST20, SLBP, NUMA1-AS1, AP2A1, HPS4, LINC01089, DSG2, KLRC2, ENSG00000258446,
IQCN, LMX1B-DT, RNU1-7P, BPHL, MT-TT, RNASEK-C17orf49, PRMT1, ENSG00000259700, GNAI2, ITGB4, HSPE1-MOB4, MIR4999, KIF18A, KIAA2012, COMMD9, LY6D, MADCAM1, ENSG00000241146, AC011500.3, CFAP46, IRAK3, GATC, ICAM4-AS1, XRN2, CNN3,
CDC5L, ENSG00000226330, CASP3, LOC124900535, MAPK1, DHCR24, LOC100420944, ENSG00000233170, ETFA, ENSG00000279711, BIRC7, ENSG00000250091, EPHA4, ENSG00000253125, MAFTRR, CR2, INTS4P1, TREX2, ENSG00000250910, PRX, MARF1, ENSG00000254436, SGK2, SARDH, HSD17B7,
KMT2C, CYP3A4, ENSG00000259595, U8, ZNF622, SHC2, HDAC9, SS18L1, AC013549.3, TRIM34, SLC25A36, CNIH1, HJURP, GALK2, C11orf52, NOTCH2NLA, CADPS, ATP5MC1, CIC, ACACB, USP9X, EBF2, ENSG00000241690, REEP6, GRID1-AS2,
ST20-MTHFS, MVB12B, PLCB4, LINC00881, CCDC183-AS1, RNA5SP478, GLI1, IL13RA1, AC025287.2, NAA10, DR1, ADRA1D, ABHD6, ANKS1A, RAB18, CCS, UBE2Q2P1, POLR3G, AL590666.1, ENSG00000213160, DYNC1H1, LINC02454, NAE1, PHKA1, CACNA2D3,
EIF3E, SMU1, LOC100289230, PTCSC2, TRMT61B, MIR4740, CSKMT, ZZZ3, PAIP1, CDH13-AS2, RNU4-9P, SDR39U1, ENSG00000234816, ZSWIM6, JPH2, NFE2L3, ERI1, RBMS3-AS2, WWC1, STPG1, SH3BP1, CD164, ENSG00000282988, CIT, RMND5A,
ASNSP4, CPNE7, PSAP, ENSG00000226419, KLF2, LINC01209, MRPL28, MIR3680-1, ZNF148, NUDT18, ABCA13, AC004854.2, LOC115308161, MRPL49, LINC02756, PALM2AKAP2-AS1, NEUROD4, CCND2, EHD4, LARP4B-DT, SNORD101, LOC101929488, PPARG, ENSG00000228027, FDPS,
RPF2, EFCAB7, SALL1, PRPF38A, RPS2P32, Z93930.2, UBE2Z, CDO1, H1-1, ZNF2, DSG1-AS1, UFM1, TRGV3, ENSG00000235988, SLC39A13, MIR5708, ENSG00000280217, LOXL4, TSPOAP1, AC005632.3, ENSG00000237753, HSPA8, GTF2H1, ENSG00000281548, TMED7,
AP4S1, ENSG00000239332, MINDY3, TP53I13, JMJD7, LOC105372441, AC137579.1, ATP2A1, BCAN, AP003128.1, HSD17B7P2, MTHFD2P1, VCPIP1, EXOSC9, ARHGAP29, RAD17, ENSG00000234678, ENSG00000176232, BTNL8, ZNF558, LINC01271, SNORD49A, DEGS1, LINC01116, OTUB1,
DCLRE1C, EDRF1, SRPRB, RWDD2B, INSIG1, CDK5P1, FDFT1, BCAT1, ENSG00000281873, AC119868.2, PDCD6, ADIPOR1, ENSG00000260430, UBE2E2, SRSF2, AC018680.1, STAM-DT, ZNF136, NECTIN2, SLC31A1, COX6A1P4, ENSG00000280852, SOS1, XRCC6, XRRA1,
VPS13D, CSE1L-DT, FHL1, BAIAP3, ZNF318, SPATA13-AS1, LINC00343, MAPKAPK2, SLC22A7, ENSG00000132204, BPI, GTF2F1, AL158801.3, KDM2A, BANF1, SEC1P, C2orf68, TRIM8, CD79A, MT-ND5, NAT9, LINC01168, MMACHC, PROZ, ENSG00000272721,
ENSG00000255443, BCDIN3D, SLC67A1, AL590705.1, DAP-DT, DEF8, NDRG3, THAP9, HLX, NAGS, ENSG00000229388, ENSG00000225981, SLC13A4, ENSG00000105694, KRABD5, RFESD, RHEX, ZNF542P, ZKSCAN3, LOC646828, DHRS7B, ENSG00000236017, PRKG1, PLD2, HLA-V,
MTCO3P44, AL138762.1, FLACC1, ZNF69, ENSG00000248986, RAB6D, SNORD15A, LY9, ENSG00000279161, DHRS1, HCLS1, AC145207.7, AC023137.1, MACO1, CTNND1, ENSG00000255308, PPP1R7, PTGES3, DBT, ADAP1, FOXD3-AS1, ANKRD35, SLAIN1, MTIF3, PSMC5,
SHF, LAMB2, ENSG00000268173, CDKL3, STIMATE-MUSTN1, CNOT4, GTF2IP12, AK5, CPSF4L, FAM241B, GNAO1, ASF1B, LINC02609, STIMATE, LOC124906892, HMX3, MIR6745, ENSG00000237438, ENSG00000282870, WDR5B, AC109597.2, ENSG00000262481, COX6CP7, ARMC6, NAGK,
ENSG00000278966, SNORA84, ERCC4, UCKL1, LOC112267969, TMUB2, ZMAT2, H1-3, CRAMP1, CRIP2, HDHD5, NSUN2, ENSG00000227295, NMI, GLYATL1P2, OSTF1, ENSG00000278773, CAVIN1, GOLT1B, KIF3A, AL390760.1, PDE6G, ENSG00000229190, AC008875.1, ENSG00000243832,
SYCE2, DSCR8, DHX32, TMC8, CEP72, SRSF7, KHSRP, FBXO11, SPNS2, SDCBP, NUP88, PELP1-DT, ERMN, UBE2C, ANAPC4, AC007491.1, POLD4, RPL24, ZNF407, PCYT1A, ENSG00000258665, PRKCE, RC3H1, ENSG00000256206, THNSL2,
PBXIP1, ZZEF1, ENSG00000267168, HIVEP2, ENSG00000248503, CASK, NMNAT3, ENSG00000279229, TAF5, DISC1, AREG, BTN3A3, LOC124903629, MRPL34, SMPD4, BLTP3B, ENSG00000280987, SETBP1-DT, SYPL2, ENSG00000279600, ANXA1, MAPRE1, MYORG, TBCCD1, DNASE1,
ACADSB, CD99P1, TCAP, KIAA0319, SVBP, FBXO36, ID1, RPL7A, TAPT1-AS1, ENSG00000256083, FAM27C, TPRG1, MRPL57, JADE1, EIF4A2, FGF5, ZBTB20, ENSG00000275613, CRIM1, TBC1D2, AC015813.4, MIR7848, RNF222, IKZF4, SNCG,
MDGA1, ENSG00000229167, CPEB2-DT, ZNF460, DNAH9, UGT2B10, SAMD9, FEN1, ENSG00000257497, RPL37A-DT, AC018638.7, XPOT, ENSG00000229539, AP4M1, RPS27P30, OR56B3P, FBXO43, STK33, MACROD2, ACP6, LINC02742, AC018761.3, NUAK2, ENSG00000257531, LINC00601
